# FMF-02-063-1

Organism: Homo sapiens
Source: Probes & Drugs

Targets (8):
- PIK3CB (phosphatidylinositol-4,5-bisphosphate 3-kinase catalytic subunit beta): biochemical pActivity 5.32
- AURKA (aurora kinase A): biochemical pActivity 6.82
- PIK3CD (phosphatidylinositol-4,5-bisphosphate 3-kinase catalytic subunit delta): inhibitor; biochemical pActivity 8.68
- BRD4 (bromodomain containing 4): biochemical pActivity 4.97
- PIK3CA (phosphatidylinositol-4,5-bisphosphate 3-kinase catalytic subunit alpha): biochemical pActivity 7.26
- AURKB (aurora kinase B): biochemical pActivity 6.82
- PIK3C2G (phosphatidylinositol-4-phosphate 3-kinase catalytic subunit type 2 gamma): biochemical pActivity 8.7
- PIK3CG (phosphatidylinositol-4,5-bisphosphate 3-kinase catalytic subunit gamma): inhibitor; biochemical pActivity 8.19
